Structure: ophthalmic artery
Species: Mus musculus
Database: Alliance of Genome Resources curated wild-type expression
Identifier: EMAPA:17007
Parent terms: is a artery
Aspect: anatomical structure

Genes expressed here (1):
- Notch1 (notch 1): (TS21, immunohistochemistry) PMID:17685488; (TS19, immunohistochemistry) PMID:17685488; 1 more
